Organism: Caenorhabditis elegans
Source: WormEnrichr library GO Molecular Function AutoRIF Predicted zscore
Set type: genes predicted for the term from their co-expression with genes already linked to it

Genes (200):
baz-2, Y64G10A.7, mig-10, zfh-2, T28D6.4, unc-84, mig-38, Y97E10AR.1, frm-3, unc-44, sdn-1, gei-8, K10C3.4, K09F5.6, nhr-4, jac-1, sup-26, syd-9, fmi-1, nsy-1, W06H8.6, osg-1, F11D5.1, C05E11.3, egl-30,
C29H12.6, atf-2, daf-3, cey-1, mbk-2, rpm-1, scd-1, ifa-3, C35E7.4, chts-1, zoo-1, cnt-2, sor-1, Y67D8C.9, cam-1, dip-2, zfp-1, apb-1, lgl-1, mab-20, cbp-1, smp-1, ceh-20, tag-278, ddr-2,
frm-7, magi-1, pha-4, dgn-1, bug-1, gpb-1, M02E1.1, grk-1, fln-2, daf-1, syg-2, nhl-3, dep-1, gogo-1, B0198.3, snx-27, slo-1, hmp-1, F25F8.1, jmjd-3.1, F26F12.3, hmr-1, vab-3, C16H3.3, unc-70,
F46H5.4, dpy-21, lrch-1, bam-2, fmil-1, gid-2, cfi-1, csnk-1, set-16, agr-1, Y39G10AR.11, sup-37, Y54G2A.26, ark-1, pros-1, egl-46, ceh-6, F14B4.1, mig-15, dlg-1, W03G11.4, cls-3, atf-6, F47G4.4, ddr-1,
gei-4, ZK287.1, dsh-1, bed-2, max-1, nlr-1, sma-9, F20C5.6, sup-12, ldb-1, ceh-58, shn-1, tol-1, madd-2, toca-1, aex-3, din-1, igcm-3, dys-1, F10G8.8, ajm-1, miz-1, T14B1.1, pac-1, ten-1,
F52G3.1, unc-16, lin-17, hlb-1, ptp-1, egl-27, C11E4.6, somi-1, vab-1, cdh-9, rig-1, plx-2, syd-2, unc-33, coh-1, apa-2, mapk-15, nab-1, syg-1, wnk-1, spc-1, dpy-27, ttyh-1, F54E4.3, F07C6.4,
F33G12.6, daf-19, ncam-1, R04E5.8, ptp-3, ctbp-1, zag-1, F53B3.5, sax-3, sax-7, C06B8.7, apl-1, myrf-2, sam-10, lin-59, klc-2, let-526, crb-1, rgl-1, rgs-1, lron-11, C17H11.6, F54C8.6, ephx-1, hbl-1,
flcn-1, Y43F8C.3, rho-1, ftt-2, kal-1, ttbk-7, efn-4, ebax-1, mel-11, snf-1, afd-1, F57G12.1, C02B10.3, R03H10.2, ttx-1, set-19, pqn-41, alg-1, csk-1, unc-73, grdn-1, ncx-3, F57A8.1, chd-7, syd-1

Gene list: signal sequence binding (GO:0005048)
